aortic arch
Danio rerio, Alliance of Genome Resources curated wild-type expression

Artery that is part of the pharyngeal arches.

Identifier: ZFA:0005004
Synonyms: aortic arches; branchial aortic arches 
Parent terms: is a artery; part of pharyngeal vasculature
Child terms with annotated genes: aortic arch 1 (13); aortic arch 2 (1); aortic arch 3 (6); aortic arch 4 (7); aortic arch 5 (7); aortic arch 6 (7)
Aspect: zebrafish anatomy

Genes expressed here (32):
- arnt2 (aryl hydrocarbon receptor nuclear translocator 2): (Larval:Day 4, RNA in situ) PMID:12151636
- bmper (BMP binding endothelial regulator): (Hatching:Long-pec, RNA in situ) PMID:17618647
- cald1b (caldesmon 1b): (Hatching:Long-pec, immunohistochemistry) PMID:18980955; (Larval:Day 4, immunohistochemistry) PMID:18980955; 1 more
- ccl33.2 (chemokine (C-C motif) ligand 33, duplicate 2): (Larval:Protruding-mouth, RNA in situ) PMID:29760055
- cdh5 (cadherin 5): (Hatching:Long-pec, RNA in situ) PMID:15802528; (Pharyngula:High-pec, RNA in situ) PMID:18292601
- col15a1b (collagen, type XV, alpha 1b): (Hatching:Long-pec, RNA in situ) PMID:21044700
- col18a1a (collagen type XVIII alpha 1 chain a): (Hatching:Long-pec, RNA in situ) PMID:19895802
- col4a1 (collagen, type IV, alpha 1): (Larval:Day 4, RNA in situ) PMID:35716957
- col4a2 (collagen, type IV, alpha 2): (Larval:Day 4, RNA in situ) PMID:35716957
- crip2 (cysteine rich protein 2): (Pharyngula:High-pec, RNA in situ) PMID:18292601
- erg (ETS transcription factor ERG): (Larval:Day 4, RNA in situ) PMID:19027849
- esama (endothelial cell adhesion molecule a): (Pharyngula:Prim-5, RNA in situ) PMID:19504456
- etsrp (ETS1-related protein): (Pharyngula:Prim-25, RNA in situ) PMID:28256502; (Hatching:Long-pec, RNA in situ) PMID:16336046
- fgfr3 (fibroblast growth factor receptor 3): (Larval:Protruding-mouth, RNA in situ) PMID:32641982
- grk5 (G protein-coupled receptor kinase 5): (Hatching:Long-pec, RNA in situ) PMID:19801552
- iqgap2 (IQ motif containing GTPase activating protein 2): (Pharyngula:Prim-25, RNA in situ) PMID:26286209
- kdrl (kinase insert domain receptor like): (Pharyngula:Prim-15, RNA in situ) PMID:23714367; (Pharyngula:Prim-5, RNA in situ) PMID:23714367
- myl9a (myosin, light chain 9a, regulatory): (Larval:Day 4, RNA in situ) PMID:31199900
- myod1 (myogenic differentiation 1): (Pharyngula:High-pec, RNA in situ) PMID:28256502
- nkx2-5 (NK2 homeobox 5): (Pharyngula:Prim-25, RNA in situ) PMID:33334861; (Pharyngula:Prim-5, RNA in situ) PMID:33334861; 1 more
- ntn4 (netrin 4): (Hatching:Long-pec, immunohistochemistry) PMID:22179604
- pdlim2 (PDZ and LIM domain 2 (mystique)): (Larval:Day 4, RNA in situ) PMID:17045553
- pdlim3a (PDZ and LIM domain 3a): (Larval:Day 4, RNA in situ) PMID:17045553
- ptprb (protein tyrosine phosphatase receptor type b): (Larval:Protruding-mouth, RNA in situ) PMID:23251467
- slc2a1a (solute carrier family 2 member 1a): (Larval:Protruding-mouth, immunohistochemistry) PMID:18980955
- smad1 (SMAD family member 1): (Larval:Day 4, RNA in situ) PMID:31091229; (Hatching:Long-pec, RNA in situ) PMID:31091229
- stab2 (stabilin 2): (Pharyngula:Prim-25, RNA in situ) PMID:19504456
- tal1 (T-cell acute lymphocytic leukemia 1): (Pharyngula:Prim-25, RNA in situ) PMID:28256502
- tcf21 (transcription factor 21): (Pharyngula:Prim-5, RNA in situ) PMID:28256502
- tek (TEK tyrosine kinase, endothelial): (Pharyngula:Prim-5, RNA in situ) PMID:9603430
- tie1 (tyrosine kinase with immunoglobulin-like and EGF-like domains 1): (Hatching:Long-pec, RNA in situ) PMID:18462713; (Pharyngula:Prim-25, RNA in situ) PMID:18462713; 2 more
- yrk (Yes-related kinase): (Pharyngula:Prim-5, RNA in situ) PMID:19504456

Further genes annotated to more specific terms (12):
- flt1 (fms related receptor tyrosine kinase 1)
- efnb2a (ephrin B2a)
- sox7 (SRY-box transcription factor 7)
- stat4 (signal transducer and activator of transcription 4)
- mir126a (microRNA 126a)
- hey2 (hes related family bHLH transcription factor with YRPW motif 2)
- cd248b (CD248 molecule, endosialin b)
- acvrl1 (activin A receptor like type 1)
- cxcr4a (C-X-C motif chemokine receptor 4a)
- klf2a (KLF transcription factor 2a)
- dll4 (delta like canonical Notch ligand 4)
- edn1 (endothelin 1)
